Organism: Candida albicans SC5314
Source: Candida Genome Database phenotype annotations

Genes whose perturbation gives this phenotype (26):
- PDE2 (3',5'-cyclic-nucleotide phosphodiesterase): null, homozygous diploid, classical genetics, liquid YPD or RPMI 1640 media, 30 deg C PMID:14523128; null, homozygous diploid, classical genetics, in the presence of cAMP PMID:14523128
- HSL1 (protein kinase): null, homozygous diploid, classical genetics, pseudohyphal growth is constitutive at low cell density PMID:14769857
- IML3: repressible, homozygous diploid, large-scale survey, repressed mutant shows pseudohyphal growth, likely due to impaired cell division PMID:39126650
- HFL1 (DNA polymerase epsilon noncatalytic subunit): null, homozygous diploid, classical genetics, iin glucose-rich medium, hyphal growth replaced by pseudohyphal growth PMID:39370643
- EIP1: repressible, heterozygous diploid, classical genetics, repressing media (+methionine and cysteine) PMID:31411946
- HAT2 (Hat2p): null, homozygous diploid, classical genetics PMID:23075292
- RAP1 (DNA-binding transcription factor): null, homozygous diploid, classical genetics PMID:12706897
- TPD3 (protein phosphatase 2A structural subunit): null, homozygous diploid, classical genetics, under yeast growth conditions PMID:26991697
- NRG1 (Nrg1p): repressible, heterozygous diploid, classical genetics, pseudohyphal growth under conditions favoring yeast-form growth of wild type PMID:11532938; null, homozygous diploid, classical genetics, pseudohyphal growth under conditions favoring yeast-form growth of wild type PMID:11532938; null, homozygous diploid, classical genetics PMID:38376205
- MNN9 (mannosyltransferase complex subunit): null, homozygous diploid, classical genetics PMID:10601199
- VRG4 (GDP-mannose transporter): repressible, heterozygous diploid, classical genetics PMID:11741841
- MED7 (mediator complex subunit): repressible, homozygous diploid, systematic mutation set, repressing conditions (YPD+100 ug/ml tetracycline or 20 ug/m, wrinkled colonies PMID:25375174
- EFH1 (KilA-N domain-containing transcriptional regulator EFH1): overexpression, heterozygous diploid, classical genetics, increased pseudohyphal growth, with defect in hyphal induction PMID:15218092
- SIR2 (Sir2p): null, homozygous diploid, classical genetics PMID:33952658
- HAT1 (histone acetyltransferase catalytic subunit): null, homozygous diploid, classical genetics PMID:23075292
- GIN4 (protein kinase): null, homozygous diploid, classical genetics, pseudohyphal growth is constitutive PMID:14769857
- GTR1 (Rag GTPase): null, homozygous diploid, classical genetics PMID:29152581
- GRR1 (SCF ubiquitin ligase complex subunit): null, homozygous diploid, classical genetics, pseudohyphal growth is constitutive PMID:16987179
- ROB1 (Zn(II)2Cys6 transcription factor ROB1): null, homozygous diploid, classical genetics PMID:37737633
- RAD6 (E2 ubiquitin-conjugating protein): repressible, heterozygous diploid, classical genetics PMID:10712706
- YCK2 (serine/threonine protein kinase): null, homozygous diploid, classical genetics PMID:29107946
- CBK1 (serine/threonine protein kinase): null, heterozygous diploid, classical genetics PMID:11889116
- TUP1 (chromatin-silencing transcriptional regulator): null, homozygous diploid, classical genetics, pseudohyphal growth under conditions favoring yeast-form growth of wild type PMID:11532938
- EXO84 (exocyst subunit): repressible, heterozygous diploid, classical genetics PMID:24501427
- FKH2 (forkhead family transcription factor): null, homozygous diploid, classical genetics, pseudohyphal growth is constitutive PMID:12455696
- RFG1 (HMG domain-containing transcriptional repressor): overexpression, heterozygous diploid, classical genetics PMID:20656914

Phenotype: pseudohyphal growth: increased
Growth in a pattern that occurs in conditions of nitrogen limitation and abundant fermentable carbon source. Cells become elongated, switch to a unipolar budding pattern, remain physically attached to each other, and invade the growth substrate.
